ZNF692 (zinc finger protein 692)
Homo sapiens, ChEA3, Enrichr query co-occurrence library

Content: the 300 genes that most often appear with the factor in gene lists submitted for enrichment analysis

Co-occurring genes (298):
HOOK2, NCOA3, BHLHE40, DDIT4, CCNL2, PXDN, EGR1, FAM193B, AURKB, LENG8, LRIG1, COLEC11, PKN1, FOS, HOOK1, ID3, FANCA, WSB1, JUN, CTDSP2, MCM2, CDKN1A, POLR1B, DUSP6, DDR2,
HHAT, MYC, ATG16L2, AKAP8L, CIRBP, CELSR1, FLNB, PRKCSH, ID1, PNISR, MALAT1, PITRM1, PRNP, POLR1G, MRPS7, ZFP36L1, ITM2C, TRAF3, CDK5RAP3, GNPDA1, ZMYND8, DUSP12, HSPB1, IER2, DNPEP,
KIFC2, WDR90, NEAT1, IVNS1ABP, GDF15, SNRNP70, KAT2A, GADD45B, BTG2, SERPINB8, SOX4, CCND1, VEGFA, CHD6, DDOST, AP1G2, TNK2, RGL2, RGS2, LUC7L, PABPN1, RSRP1, NR4A1, JUNB, SRMS,
SMIM29, KDM6B, MRTFA, ZFP36, PDPK1, CHEK2, CLASRP, PLPPR3, SGK1, PGAP3, PHLDA1, MLF2, LRRC45, KLF6, CLK2, LUC7L3, HNRNPU, ABCC5, TCIRG1, TINAGL1, DHRS3, PGF, MARCKSL1, OGT, ANKZF1,
ACTB, GIGYF1, PKM, HMGA1, NCOR2, KLHL17, MRPS12, NDRG1, MIB2, TRIB1, ATF3, MKNK2, TLE2, ID2, AHSA2P, PLEC, ZFP36L2, EPRS1, GATD3, GADD45A, MAT2A, SRRM2, ATAD3A, SLC1A5, MT2A,
LAMA5, MAPK8IP3, PIDD1, ZFHX3, IER3, CDK10, CCN2, CDC20, NFIC, CACNA1A, NLRP4, PLXNB2, TRMT1, IER5, HCRT, NR4A2, INSIG1, DPYSL2, MICAL1, SLC29A1, VSIG2, FASN, SOCS3, SLC7A5, TNFRSF25,
KLF10, CXCR4, SLC2A1, MCM7, PTP4A3, GSE1, TAF1C, ADM, NR1D1, CKB, STMN1, NFKBIZ, DUSP5, INF2, NFIA, AGRN, KMT2B, RRM2, CHTF18, FSCN1, IRF2BP2, MYH9, TFRC, TNS3, SREBF1,
CHD3, PTMA, CDC25B, SERPINH1, CENPT, HNRNPH1, ABCA7, MCM3, ATXN2L, IRF7, DUSP4, TXNIP, NOP56, MKI67, TCF7L1, WDR74, HDAC7, FBF1, LTBP4, HYAL1, H1-2, JUND, DDX39A, PNN, TSC22D1,
DMTF1, NAPSA, CSTB, PIEZO1, STAT1, SRSF11, MICALL2, ARHGEF1, ANKRD10, PSAT1, MDM4, ACOD1, ASNS, ENC1, SLC25A21, CEBPB, TAF1D, SOCS2, LMNB1, MRPL41, FNBP4, CROCC, LDHA, MAN2C1, CITED2,
SLC19A1, PPRC1, CDT1, PSRC1, FOSL2, FADS1, ACTN1, NEDD4L, USP25, LMNA, HSPG2, SRRT, NOP2, SORL1, PIGU, FOSB, ARGLU1, HSPA8, SOAT2, SNAPC4, NBEAL2, CSAD, BCL6, NXF1, KLF9,
ISYNA1, SERPINE2, SLC38A2, MXI1, AHNAK, TPM1, RHOB, PFKFB3, AMPD2, LGALS1, PLK1, RECQL4, LONP1, PIM3, PHGDH, NKTR, RBM6, LDLR, NRBP2, DUS3L, XPO1, EPHX1, SSBP4, POPDC1, HIVEP2,
NFKBIA, KLF4, CDC7, SCARB1, IFITM3, DENND4B, DGKZ, IRS2, CENATAC, DOT1L, LRP8, CD9, SHMT2, GAA, EMP1, SFI1, E4F1, FN1, LMO4, LGALS3BP, PDLIM7, ACIN1, TUBGCP6
